# DG(20:3(8Z,11Z,14Z)/18:4(6Z,9Z,12Z,15Z)/0:0)

Organism: Homo sapiens
Source: Harmonizome dataset HMDB Metabolites of Enzymes
Set type: metabolite
Association: protein-metabolite associations by manual literature curation
Measurement: association by literature curation

Genes (120):
- MOGAT1 (monoacylglycerol O-acyltransferase 1)
- PLCD4 (phospholipase C delta 4)
- PRKD3 (protein kinase D3)
- PLCB1 (phospholipase C beta 1)
- PRKCZ (protein kinase C zeta)
- PLCZ1 (phospholipase C zeta 1)
- DGKD (diacylglycerol kinase delta)
- CDC42BPG (CDC42 binding protein kinase gamma)
- PRKCE (protein kinase C epsilon)
- RASGRP4 (RAS guanyl releasing protein 4)
- PNLIP (pancreatic lipase)
- CHPT1 (choline phosphotransferase 1)
- DAGLB (diacylglycerol lipase beta)
- PDZD8 (PDZ domain containing 8)
- STAC2 (SH3 and cysteine rich domain 2)
- VAV1 (vav guanine nucleotide exchange factor 1)
- RASGRP2 (RAS guanyl releasing protein 2)
- ARHGEF2 (Rho/Rac guanine nucleotide exchange factor 2)
- DGKZ (diacylglycerol kinase zeta)
- PNPLA2 (patatin like domain 2, triacylglycerol lipase)
- PLEKHM3 (pleckstrin homology domain containing M3)
- CDC42BPB (CDC42 binding protein kinase beta)
- AWAT2 (acyl-CoA wax alcohol acyltransferase 2)
- DAGLA (diacylglycerol lipase alpha)
- PLCH1 (phospholipase C eta 1)
- RASSF1 (Ras association domain family member 1)
- PRKCH (protein kinase C eta)
- SGMS2 (sphingomyelin synthase 2)
- RASGRP3 (RAS guanyl releasing protein 3)
- PRKCI (protein kinase C iota)
- PRKCQ (protein kinase C theta)
- PLCH2 (phospholipase C eta 2)
- MYO9B (myosin IXB)
- PLCG1 (phospholipase C gamma 1)
- DGKQ (diacylglycerol kinase theta)
- MYO9A (myosin IXA)
- CHN1 (chimerin 1)
- PITPNM1 (phosphatidylinositol transfer protein membrane associated 1)
- ARHGAP45 (Rho GTPase activating protein 45)
- PLCB2 (phospholipase C beta 2)
- PNPLA4 (patatin like domain 4, phospholipase and triacylglycerol lipase)
- LIPF (lipase F, gastric type)
- PLCB3 (phospholipase C beta 3)
- DGKB (diacylglycerol kinase beta)
- PCYT1A (phosphate cytidylyltransferase 1A, choline)
- CDC42BPA (CDC42 binding protein kinase alpha)
- DGKK (diacylglycerol kinase kappa)
- ROCK1 (Rho associated coiled-coil containing protein kinase 1)
- RAPGEF2 (Rap guanine nucleotide exchange factor 2)
- BRAF (B-Raf proto-oncogene, serine/threonine kinase)
- ARAF (A-Raf proto-oncogene, serine/threonine kinase)
- ARHGAP29 (Rho GTPase activating protein 29)
- RAF1 (Raf-1 proto-oncogene, serine/threonine kinase)
- PGS1 (phosphatidylglycerophosphate synthase 1)
- VAV3 (vav guanine nucleotide exchange factor 3)
- DGAT2L6 (diacylglycerol O-acyltransferase 2 like 6)
- RACGAP1 (Rac GTPase activating protein 1)
- CDIPT (CDP-diacylglycerol--inositol 3-phosphatidyltransferase)
- STAC (SH3 and cysteine rich domain)
- GAL3ST1 (galactose-3-O-sulfotransferase 1)
- PRKCA (protein kinase C alpha)
- LPL (lipoprotein lipase)
- DGKI (diacylglycerol kinase iota)
- UNC13C (unc-13 homolog C)
- DGKG (diacylglycerol kinase gamma)
- ROCK2 (Rho associated coiled-coil containing protein kinase 2)
- PLCD3 (phospholipase C delta 3)
- MOGAT2 (monoacylglycerol O-acyltransferase 2)
- PLPP3 (phospholipid phosphatase 3)
- PLEKHM1P1 (pleckstrin homology and RUN domain containing M1 pseudogene 1)
- ARHGEF28 (Rho guanine nucleotide exchange factor 28)
- PRKD1 (protein kinase D1)
- STAC3 (SH3 and cysteine rich domain 3)
- PLPP2 (phospholipid phosphatase 2)
- MOGAT3 (monoacylglycerol O-acyltransferase 3)
- RASSF5 (Ras association domain family member 5)
- CDS1 (CDP-diacylglycerol synthase 1)
- RASGRP1 (RAS guanyl releasing protein 1)
- DGAT2 (diacylglycerol O-acyltransferase 2)
- TRPC3 (transient receptor potential cation channel subfamily C member 3)
- CDS2 (CDP-diacylglycerol synthase 2)
- TNS2 (tensin 2)
- KSR2 (kinase suppressor of ras 2)
- LIPE (lipase E, hormone sensitive type)
- PRKD2 (protein kinase D2)
- KSR1 (kinase suppressor of ras 1)
- PRKCG (protein kinase C gamma)
- LIPC (lipase C, hepatic type)
- LIPG (lipase G, endothelial type)
- UNC13A (unc-13 homolog A)
- DEF8 (differentially expressed in FDCP 8 homolog)
- PLCD1 (phospholipase C delta 1)
- PNLIPRP3 (pancreatic lipase related protein 3)
- GMIP (GEM interacting protein)
- TRPC7 (transient receptor potential cation channel subfamily C member 7)
- PLCB4 (phospholipase C beta 4)
- TRPC6 (transient receptor potential cation channel subfamily C member 6)
- AKAP13 (A-kinase anchoring protein 13)
- DGAT1 (diacylglycerol O-acyltransferase 1)
- PNLIPRP1 (pancreatic lipase related protein 1)
- DGKE (diacylglycerol kinase epsilon)
- PLPP1 (phospholipid phosphatase 1)
- PRKCD (protein kinase C delta)
- VAV2 (vav guanine nucleotide exchange factor 2)
- SNTG1 (syntrophin gamma 1)
- AGK (acylglycerol kinase)
- PLCG2 (phospholipase C gamma 2)
- CEL (carboxyl ester lipase)
- SGMS1 (sphingomyelin synthase 1)
- PRKCB (protein kinase C beta)
- DGKA (diacylglycerol kinase alpha)
- PNPLA3 (patatin like domain 3, 1-acylglycerol-3-phosphate O-acyltransferase)
- CHN2 (chimerin 2)
- CIT (citron rho-interacting serine/threonine kinase)
- PLCE1 (phospholipase C epsilon 1)
- PLEKHM1 (pleckstrin homology and RUN domain containing M1)
- UNC13B (unc-13 homolog B)
- AWAT1 (acyl-CoA wax alcohol acyltransferase 1)
- PNLIPRP2 (pancreatic lipase related protein 2 (gene/pseudogene))
- DGKH (diacylglycerol kinase eta)

Link: http://www.hmdb.ca/metabolites/HMDB07483
